microRNA set: RP3-510D11.1
Species: Homo sapiens
Database: miEAA, NPInter mature

microRNAs (4):
- hsa-miR-132-3p
- hsa-miR-212-5p
- hsa-miR-486-3p
- hsa-miR-582-3p
